# NCBP1 (nuclear cap binding protein subunit 1)

Organism: Homo sapiens
Source: ChIP-Atlas target genes
Method: ChIP-seq peaks within 1 kb of the transcription start site, averaged over public experiments; at most 1,000 genes are listed

Genes ranked by mean peak score (1000):
SRSF7 DNAJC25-GNG10 DNAJC25 FUS DNAJC11 CEBPA CSRNP2 RSRP1 NXF1 RNF19B H3-3B MYLIP FAM53C CDC25C ADPRS METRNL IER5L PNPLA2 NBPF1 SOCS1 DGAT1 SPTAN1 CNNM4 EIF4A3 CYCS
UBE2S HSPA1B PHLDA2 POR ERRFI1 ZBTB4 POLR2A OAT TOB1 TRIM28 SDC4 TMSB10 PRDX1 JPT1 SLC7A5 CALR ACTB TUBB4B PITHD1 TEX261 DYNLL2 TNFSF9 NCBP3 SRSF2 MFSD11
R3HCC1 SLC25A33 HNRNPAB CALM1 ZFAND5 SPATC1L MAT2A MKNK2 H2AX SELENOW HSP90AA1 SIRT1 ZNF143 POLR2J3 LUC7L PABPC4 HES6 HNRNPH1 UBE2D1 GADD45B FAM234A HBEGF H1-10 TSPAN4 POLR2L
PPP1R12C CALM2 TTPAL ESYT2 KDM4B VAMP1 NFKBIZ EPCAM CD81 TPI1 TAF4 C19orf48P ZCCHC4 PPIF AGO1 UBC PRMT2IP WDR74 TUBB3 CDC42EP3 RBM34 KRT19 OGDH NKD1 SQSTM1
SNAI1 NFKBIE YRDC C1orf122 PABPC1 EIF5 RPL36 KMT2A RIC1 RPS2 ID2 RPS20 ICMT EPHX1 YWHAH ZC3H12A JRK RPL10A RELT SGF29 FAM43A FZD7 JUNB STK17A POLDIP3
FOS SLBP H4C15 H4C14 TUBB2A RPL3 PGAP2 TFRC EEF2 STMN1 COTL1 GALNT10 BAIAP2 ACYP2 SLC25A4 AKIRIN1 HS6ST1 RBM38 PPIA CIZ1 SRSF6 WDR81 PLK2 SLC66A1 EIF4EBP2
AKR7A2 PPDPF XTBD1 TOMM22 LDLRAP1 TUBA1B SH3GL2 PITRM1 CCN1 ASF1B INTS15 ZCCHC24 HEXIM1 NDST2 RHOB BTG1 ZSWIM7 TTC19 TRIM25 INTS5 FAM133B CEBPB SPTSSA POLR2J2 MSX1
NANS AFF1 UTP4 DERPC CHTF8 ADI1 ATRIP XPNPEP1 KHSRP SPSB1 SRRM3 GAPDH E4F1 GADD45A RPLP0 TSPAN10 NPLOC4 DPP8 PMAIP1 HAS3 FBH1 ANKRD16 GNAS B4GALT7 SOD1
SLC16A3 EXT1 BAMBI MLXIP AGK SMIM8 NDUFS7 CIRBP ODC1 TOP3B RASSF4 UGCG RUFY2 POLR2J PKM STIP1 DPY19L4 EPHA2 SIRT4 LRCH4 FBXO24 PSME4 MRPS2 PIERCE1 ASB6
TMEM170A EIF4A1 RAD54L2 EEF1A1 ZNF503 DNAJA1 CSNK2A2 APTX POLG FTH1 UGP2 ASCC1 ANAPC16 IER3 MKRN2 COPS9 TST MPST SESN2 UBA52 TPRN LRPAP1 TRAF4 IDH2 SLC1A5
RRAS2 VCL TNK1 LOC100287896 LIPT2 FGFBP3 SLC38A2 SUN1 NAGK ANTKMT MAP1LC3B FBXO31 NHERF1 SDCBP RPL6 PTPN11 H2AZ1 PDZD8 UPF1 MICALL2 VIPR1 ZNF23 HERPUD1 UBE2J2 PSAP
WDR70 TNIP2 ID1 CCS CCDC87 RABGEF1 NRARP PLEKHA1 NECAP2 DDI2 AGO3 POLR2C ARL8B MCMBP MAPK8 MANF UBTD2 GTF2B PARK7 TMEM184B SLC29A3 NSMCE4A PKNOX1 HSPB1 ADPGK
TNKS2 EFHD2 RNASEH2C DYNLL1 GRB2 SFPQ AURKAIP1 PSME3 FUCA1 SKP1 PFKFB3 CEP68 MAPK14 ATAD3B SLC3A2 THOC3 B3GNT2 CDC42SE2 KDM1A AARS2 RNPS1 TAS1R1 NOL9 TRA2B MRPL20
TUBB6 JUP STOML1 CFL1 LMNA SMIM12 CBX3 HNRNPA2B1 TIGD3 PLSCR3 C2orf42 SH3GL1 HEXD EEIG1 GDF15 DDX5 PSMD8 ATP6V0C HDAC4 CCN2 KCTD7 PRDM2 PCYOX1 EEF1AKMT2 ZNF594
MED26 EPHB2 IFRD1 CHKB NASP PIEZO1 EIF4A2 ZKSCAN2 RNF220 KIF1B DPY30 CLIC4 BSG NOL10 FAM120B TOB2 RPL13 NDUFC2-KCTD14 NDUFC2 SACK1D GLS RPS3 H4C12 COMMD1 CCT4
TAMM41 TFAM PAG1 CKS2 FSCN1 WDR11 VMA12 POLDIP2 OTUD3 MTG1 DNAJB1 USP19 BRD7 TM9SF3 EIF1 GPR157 CD24 REX1BD IBA57 PAQR3 HSPH1 B2M TRAF6 SF3A3 RAG1
POMP RAB11A GHITM YWHAQ RELL2 ITFG2 HDAC3 DGKH RINT1 GNPTAB DRG1 RPS6KA1 AREG PNP ZNF554 NKX3-1 UBR4 NUS1 NDUFAF3 DALRD3 TNFRSF10D PHRF1 TRAF7 HEXB MFSD12
SPINDOC RHBDD2 PRPF18 DUSP1 CRIM1 TAF15 RPL5 PLAG1 PDLIM7 FOCAD CHCHD7 PPA1 LSR CREM TXNRD3 PDCD2 DUSP2 PDXDC1 KLF6 PIM3 PELI1 NUDT18 SPCS3 RTL10 GNB1L
USP42 PCOTH MIPEP TXLNA RARS1 THBS1 SMOX MTHFD2 IMPDH1 MYH9 KHDRBS1 LRPPRC PLXNA3 INTS1 SFN PRDM4 MRPL17 FDXR BCOR MAPKAP1 VRK1 PKD1 CDR2L AP2A2 CDC34
RPS12 DNAJC9 GFM1 EIF3B ZNF511 TUBGCP2 POMZP3 PITPNA HMGCL PRKRA PJVK ZNF703 PGS1 KCTD5 RPL12 RBM17 LRSAM1 UGDH CSRNP1 UBE2Z PACSIN2 TRAPPC10 HSPA5 NARF H4C11
GCH1 CLSPN HGH1 TJP1 NAP1L4 GLCCI1 TARDBP POLR2F H2AZ2 C22orf23 C10orf95 IER5 ACSL3 RPS3A POLR3D DNMT1 TGOLN2 LUZP1 CZIB BICD2 NOM1 HIF1AN SLX9 USP45 NSMF
FXN LRRC59 WASHC2A EDF1 ALG6 ZFYVE27 D2HGDH SLC4A7 YKT6 APLP2 EGR1 HAPSTR1 SLC12A2 DESI2 TRAPPC3 NIPSNAP2 GARIN5A EMC10 RPL27A LMO4 USP12 TUBA1C LRBA UBAP2 RPLP1
TUFT1 GSK3A DENND6A HMGB1 IMPDH2 FAM174C CPT2 TACC1 PPP1R15A PDRG1 ARK2N WSB1 KATNBL1 AGPAT2 FBXL13 ARMC10 ZMAT3 GNAI2 UBB KIF5B H6PD PUS7 MCUR1 PCNA MACO1
NUCLEOLIN PCIF1 FH QSOX1 KDF1 AGRN ACTR3B SLC75A1 PPP1R14C BCAP29 SLC39A10 CAMTA1 ANKRD13A TONSL SLC8B1 CCT7 HSPE1-MOB4 HSPE1 HSPD1 RPL35 ETNK1 ARPC5L PTPN2 MIB2 ZNF148
SLF2 RP9 RAB11FIP1 NT5C2 NSFL1C CPSF6 PRMT9 DGKZ MTRFR ZNF696 RHBDF2 VDAC3 MEPCE RHOV PYURF PIGY HERC3 GSTP1 ADCK5 TMEM177 ST14 MAD1L1 DLG5 UXS1 TIGD2
KCNQ1 INPP5A ANXA2 PTP4A2 FAM3C MAP2K3 DENND10 MTRES1 BTBD1 RNF114 C1orf74 USPL1 SDHA CCDC127 ATF4 H3C15 H3C14 TBC1D22A DUSP5 CCNYL1 PRKCA POLR2D HMGN2 CDH1 URGCP
UBE2D4 HSPA12A RABIF PAIP1 MCL1 CNBP RNH1 SLCO4A1 PTPRA PRRC2B NDRG1 CTNNB1 CAVIN1 TRAPPC9 MBP EIF3G DEF8 SEMA5A MTFMT LZTR1 HPS6 FAM89A BCL2L11 TBC1D14 ST6GALNAC6
PSIP1 ATP1B1 ARHGEF1 ACTR2 CENPBD1P ZNF425 ZNF398 ZAR1L SUGP2 PTBP1 PGD PEDS1-UBE2V1 PEDS1 DENR BRCA2 ARMC6 AMACR VPS52 STAT1 RPS18 OSTM1 H2BC21 H2AC21 H2AC20 TMEM9B
RXRA RPL11 ACADVL TBC1D16 CCDC40 RPP38 CCND1 SBF1 RPS19 P4HB THUMPD2 HLA-E BLOC1S2 NUDT19 ARL6IP1 RBM14-RBM4 RBM14 HSP90AB1 CTPS1 AHCTF1 GPAM RPL13A MAN2C1 TAF7 TECR
UQCC5 TIAL1 AFG3L2 BIRC6 BZW2 ANKMY2 ZSCAN25 RABEP1 MRPS26 ERCC6 ACSF3 SRXN1 GSKIP ATG2B EFR3A KIAA1191 CHKA RPS7 TENT5C UBE2V2 FAM219B ATP6V0A2 SOD2 ENDOG TUBGCP5
ZNFX1 HSPA8 ZNF248 PRICKLE4 MARCHF6 FRS3 CREG1 UBALD2 RBM28 POLE4 MPG HABP4 EGLN3 BMP2K UQCRC1 SYTL2 SLK TPT1 KLHL21 IFFO2 RPS15 SMURF2 ALAS1 ZCCHC17 STOX1
SNRNP40 SLC25A15 RER1 PPP1R21 MORN1 GNB1 CBX4 AGFG1 TRAM1 SPHK2 RPL18 NUDC KANSL3 PSMD6 DHX9 ZNF544 SUFU SNRNP70 RPL8 YLPM1 KLC1 ZBTB34 STRN PLOD2 IRF1
GPRIN1 DYNC2I2 CEP85 NIT2 BOLA3 KLF10 COG3 TMEM54 SMARCD2 SNRPB PDCD6IP TRAPPC14 OGFRL1 IDUA RCC1 THAP12 GVQW3 FAM222A CSTB NFYC NCOA5 TLK2 RNPEP PTPN18 GAN
ELAC1 EIF4G2 INPP4A NOMO3 NUDT1 MRM2 SLC16A1 RAB33B PINK1 KRCC1 GLI4 ATAD2 ZDHHC16 NT5DC1 EXOSC1 CRK B4GALT4 ZPR1 PPP2CB MAPK8IP3 SAAL1 CAB39 PRADC1 JUND TPCN1
DRC10 FPGS ADO C5orf24 GPAT4 EPM2A CSKMT C11orf98 PSMD3 BUB3 ARPC1B ZCWPW1 GPS2 TOR1B MAD2L2 QSOX2 SAR1A RABL6 PDCD5 ATE1 NANOS1 FAM149B1 ECD AMOTL2 GFPT1
COG2 PEX7 KDSR GNL2 UQCRQ GDF9 ARRDC1 TPST2 OAZ1 SLC36A1 DDX59 GRSF1 INTS10 HEATR5A SPPL2A PBRM1 GNL3 KPNA2 FBXW4 ADARB1 RHOT2 DDIT4 BCAR1 ACAP2 SRM
DYNC1H1 CCSER2 RPAP2 P4HA2 IPO7 GLMN CORO1C ZBTB49 LYAR CST3 YWHAG NDEL1 IMMT ABHD3 SLC44A2 PPRC1 SLC52A2 NCDN MSH3 KIAA0319L FBXL6 FAM220A DHFR SNRNP48 ZBTB48
SHB SERTAD2 NABP1 LHPP LYN KRT8 JOSD1 CLASRP SMAD5 RPS8 ZNF106 VCP RNF6 FHL3 CHERP TATDN2 OSCP1 KAT2A CPEB2 TMED9 SRSF3 ZNF721 PIGG GLG1 NBN
WTAP TAF10 ATG101 TTLL12 RIC8A NAE1 BET1L ZSCAN29 TUBGCP4 ORC5 SPG7 ORAI1 GORASP2 TIMP2 EHD1 BSPRY TIGD1 RRP8 KLHDC2 KANSL2 ILK FARP2 EIF4E2 UROS TRAPPC5
REXO1 BCCIP ZNF48 RALY BCR ALG5 ZNF319 USB1 RNF34 LACC1 IGF2R CCDC122 AHR RASSF7 LMNTD2 CRLS1 NEK7 C10orf143 SNX19 LCMT2 FANCA ATOX1 MAPDA SEC61B SEC24B
